# Broad columella

Organism: Homo sapiens
Source: DisGeNET, all sources
Class: Finding

Score 0.1 to 0.3 (10):
- ATP6V1E1 (ATPase H+ transporting V1 subunit E1)
- FLI1 (Fli-1 proto-oncogene, ETS transcription factor)
- GJA1 (gap junction protein alpha 1)
- HDAC4 (histone deacetylase 4)
- CWC27 (CWC27 spliceosome associated cyclophilin)
- SRCAP (Snf2 related CREBBP activator protein)
- EXOSC2 (exosome component 2)
- ZSWIM6 (zinc finger SWIM-type containing 6)
- ALX4 (ALX homeobox 4)
- CKAP2L (cytoskeleton associated protein 2L)

UMLS: C1851059
